Organism: Homo sapiens
Source: Enrichr library CellMarker 2024
Set type: marker genes of a cell type
Resource: http://bio-bigdata.hrbmu.edu.cn/CellMarker/

Genes (25):
- FABP5 (fatty acid binding protein 5)
- CD14 (CD14 molecule)
- SLC40A1 (solute carrier family 40 member 1)
- HMOX1 (heme oxygenase 1)
- SELENOP (selenoprotein P)
- CD80 (CD80 molecule)
- CD68 (CD68 molecule)
- SPP1 (secreted phosphoprotein 1)
- IL1B (interleukin 1 beta)
- NUPR1 (nuclear protein 1, transcriptional regulator)
- CXCL9 (C-X-C motif chemokine ligand 9)
- CD163 (CD163 molecule)
- SIGLEC1 (sialic acid binding Ig like lectin 1)
- LGMN (legumain)
- FABP4 (fatty acid binding protein 4)
- MARCO (macrophage receptor with collagenous structure)
- FTL (ferritin light chain)
- CXCL10 (C-X-C motif chemokine ligand 10)
- CD86 (CD86 molecule)
- MRC1 (mannose receptor C-type 1)
- CCL18 (C-C motif chemokine ligand 18)
- FCGR2A (Fc gamma receptor IIa)
- APOE (apolipoprotein E)
- FCGR1A (Fc gamma receptor Ia)
- CD5L (CD5 molecule like)

Gene list: Macrophage Liver Human
